# RUNX3 (RUNX family transcription factor 3)

Organism: Homo sapiens
Source: ChEA3 tissue library, lung
Content: genes co-expressed with the factor in samples of this tissue

Co-expressed genes (300):
DUSP2, SYTL3, CDC42SE2, TNFRSF1B, FYN, IL12RB2, SMAP2, SH2D2A, IL21R, PRDM1, SNAI3, PRKCH, PTGER4, RASGRP1, BTG1, ZC3HAV1, TBX21, GFI1, RNF166, PIK3IP1, PLCL2, RASSF5, PPP1R16B, GNG2, RORA,
ORAI1, RHOH, ARL4C, MATK, EOMES, S1PR5, CD7, CYTIP, TSC22D3, IKZF1, ARID5A, CORO7, ZFP36L2, PPP3CC, NCR3, CST7, PRF1, CD247, PITPNC1, ADGRE5, TOMM20P2, ACAP1, RP11-61L23.2, ABHD17A, ITK,
INPP5D, ARHGAP25, DEF6, FBXO33, PIM1, STK17A, NSMCE3, PIK3R1, CCSER2, VAMP2, IL2RB, CRTAM, CD6, RP11-23J18.1, DENND1C, NFATC2, SKAP1, RELB, ZNF831, ISG20, LY9, HERPUD2, ITPKB, TAP1, HLA-C,
IL2RG, PNRC1, P2RY8, FKBP11, SIAH2, TERF2IP, BMAL1, CYFIP2, RASSF1, LITAF, STAT5A, TRGC1, PBX4, P2RY10, SLC15A4, CHIC2, DUSP10, FAM53B, PTGER2, ARHGEF3, IL10RA, RAB8B, PRKCQ, AC125232.1, CREM,
ELF1, LCP1, KIF21B, CD96, GABPB1, CLEC2B, CNOT6L, ZNF394, STK10, CTSW, KMT2E, PDE4A, CXCR4, ITPRIPL1, ADORA2A, KLHL28, CD48, HLA-A, LRRC8C, MYO1G, PHF1, S1PR4, IL27RA, PLEKHF1, SAMD3,
GATA3, IRF4, AOAH, HLA-B, CD5, IL18RAP, KIR2DL3, TRGV7, LYSMD2, RP11-705C15.2, SUPV3L1, MAP4K1, PTGDR, SELPLG, FNBP1, RASAL3, TRBJ2-2, KIR3DL2, C9orf78, KLRC3, SIPA1, SOCS1, MSL2, ELMO2, PTPN22,
CD244, PEBP1P3, TRGV10, BATF, PYHIN1, KLRB1, PRKX, TGFBR3, TRBC1, ITGAL, TRGV9, FGD3, HECA, ITGB2, ID2, TRDC, STAT4, MPZL3, ARHGAP9, VAV3, GNLY, RNF125, WNT1, SLA, CDC14A,
LAG3, TCF7, GNA13, EVI2A, LTA, SIDT1, ZAP70, SARAF, DEDD2, SERPINB9, ADAM8, RIN3, CYLD, IRF1, HSH2D, PIK3R5, GBP2, CCDC69, CD28, CD69, ARF6, TNIP2, CYTH1, PIK3CD, DOK2,
CIDEB, CCR4, PSTPIP1, LPAR2, AKNA, SNX20, CARD11, SH2D1A, TXK, KIR2DP1, RAC2, CD53, CCL3L1, LCK, KLRK1, ADGRG5, WIPF1, CEP85L, MTFP1, RP11-1094M14.8, PTPRC, TNFSF8, CMC1, CASP8, PVRIG,
PPP2R5C, GYPC, LEPROTL1, IPCEF1, ICAM3, DR1, CREBRF, CBLB, SCML4, PTPN4, GZMB, PIM2, JAKMIP1, APBB1IP, ITM2A, NFKB1, RINL, TSPYL2, RP11-572P18.1, ZNF80, RGS14, RP11-75L1.2, FAM78A, LIMD2, FOXO1,
CRLF3, NCR1, IL7R, C16orf54, SASH3, LIME1, TRGC2, CCNH, ZNF296, CHST7, TNFAIP3, RSBN1, CARINH, CH17-8C20.5, NKG7, ARHGAP45, IL16, FGFBP2, SP140, MGAT4A, BCL11B, FEZ1, ITGB7, CMTM3, PREX1,
METTL9, BTN3A1, LSP1, PTPN7, PARP8, PDE4B, NLRC3, FCMR, RCSD1, MAPRE2, MCOLN2, ARAP2, ARHGDIB, LAX1, MOB3A, CCL4, CDKN2D, TAGAP, KCNA3, CXorf38, CTC-412M14.5, TSEN54, GPR65, CD3E, TRAT1
